8-oxo-7,8-dihydroguanine DNA N-glycosylase activity
Danio rerio, Gene Ontology annotations

Catalysis of the removal of 8-oxo-7,8-dihydroguanine bases by cleaving the N-C1' glycosidic bond between the oxidized purine and the deoxyribose sugar.

Identifier: GO:0034039
Synonyms: 8-oxoG DNA N-glycosylase activity
Parent terms: is a oxidized purine nucleobase lesion DNA N-glycosylase activity
Aspect: molecular function
Evidence codes: IBA biological aspect of ancestor; IEA electronic annotation

Genes annotated directly (1):
- ogg1 (8-oxoguanine DNA glycosylase): enables, IBA; IEA
